Organism: Homo sapiens
Source: GenCC gene-disease validity submissions

Genes (1):
- SCNM1 (sodium channel modifier 1): limited (autosomal recessive, Ambry Genetics); strong (autosomal recessive, Labcorp Genetics (formerly Invitae)) PMID:36084634; strong (autosomal recessive, PanelApp Australia) PMID:36084634; limited (autosomal recessive, G2P) PMID:36084634

Disease: orofaciodigital syndrome 19
Identifier: MONDO:0859310
